# PMC4934789-pone.0158655.s004.xlsx-hpiPSCs-ABL2 ABL2

Organism: Homo sapiens
Source: Enrichr library Rummagene kinases
Set type: gene sets mined from supplementary tables of open-access papers
Resource: https://rummagene.com/

Genes (1330):
ABCA1, ABCB9, ABCD4, ABCF1, ABHD2, ABI3, ABRAXAS2, ACADSB, ACOX1, ACTC1, ACTR8, ADAM9, ADAMTS17, ADAMTS19, ADAMTS5, ADCY2, ADGRE2, ADGRE5, AFF2, AFMID, AFTPH, AGAP1, AGGF1, AGO4, AGTR2,
AHCYL2, AK4, AK4P3, AKAP11, ALDH18A1, ALDH4A1, AMD1, AMIGO2, AMMECR1, ANGPT2, ANKH, ANKIB1, ANKRD12, ANKRD28, ANKRD40, ANKRD55, ANKS6, AP1G1, APBB2, APH1B, APLN, APOBEC4, APPL1, AR, ARAP2,
ARF4, ARFGEF3, ARFIP1, ARHGAP12, ARHGAP19, ARHGAP21, ARHGAP32, ARHGAP35, ARHGAP5, ARID4B, ARID5B, ARL13A, ARL4A, ARL4C, ARMC8, ARMH3, ARRDC3, ASAH1, ASB1, ASCL4, ASH1L, ASPNAT, ATAD2, ATF3, ATF6,
ATG12, ATG14, ATP1A2, ATP1B4, ATP2B4, ATP2C1, ATP6V1C1, ATP8B1, ATRN, ATXN10, ATXN3, ATXN7, AWAT2, AXL, B4GALT1, BACE1, BAG1, BAG4, BAZ1A, BCAS1, BCAT1, BCL11A, BCL11B, BCL2, BCL2L2,
BDNF, BEND4, BLOC1S6, BMI1, BMP3, BMPR2, BORCS6, BPNT2, BRD2, BRWD1, BSN, BTBD7, BTG2, BTG3, BTLA, BTRC, BUB3, C1QTNF7, C2CD2, C2CD4A, C8orf44-SGK3, CABLES2, CACNA1D, CACNA1I, CACNB4,
CACUL1, CALCRL, CALN1, CAMK1D, CAMK2N1, CAPRIN1, CAPZA2, CASC3, CASP7, CASP8, CASZ1, CAVIN4, CBL, CBX2, CC2D1B, CCDC137, CCDC28A, CCDC50, CCDC6, CCDC89, CCDC93, CCNC, CCND1, CCNE1, CCNG2,
CCNJ, CCNJL, CCNT2, CCSAP, CCSER2, CCT3, CD164, CD2AP, CD40, CD69, CD80, CD84, CDC14B, CDC14C, CDC23, CDC40, CDC42SE2, CDCP1, CDK17, CDK6, CDKL4, CDKN1A, CDS1, CEACAM1, CEACAM5,
CEACAM6, CEACAM7, CENPN, CEP126, CEP44, CEP57, CEP76, CEP85L, CERT1, CFL2, CHAF1A, CHEK1, CHKA, CHML, CHST3, CLASRP, CLCN4, CLCN5, CLCN6, CLDN12, CLDN18, CLDN2, CLEC5A, CLIC4, CLSTN1,
CLYBL, CMPK1, CMTM4, CNEP1R1, CNOT4, CNOT6L, CNTN5, CNTNAP3, CNTNAP3B, CNTNAP3C, COG3, COL11A1, COL12A1, COL24A1, COL4A4, COLGALT2, COMMD3-BMI1, COMMD8, COPS2, COX20, CPD, CPEB2, CPNE1, CPNE3, CPNE8,
CPSF7, CREB1, CREB5, CREBBP, CREBRF, CREBZF, CRIM1, CRK, CRLS1, CROT, CRTC1, CSDE1, CSF1, CSGALNACT1, CSMD1, CSRNP3, CTPS2, CTSK, CTSS, CTU1, CUL2, CX3CR1, CXADR, CXCL5, CXCL6,
CYB561A3, CYB561D1, CYBB, CYBRD1, CYP26B1, CYP4F3, CYYR1, DCAF10, DCAF7, DCC, DCP2, DCUN1D1, DCX, DDAH1, DDX51, DENND1B, DENND5B, DENND6A, DEPDC5, DESI1, DGCR8, DGKE, DHTKD1, DICER1, DIP2A,
DISC1, DIXDC1, DLL1, DMKN, DMP1, DMPK, DMRTA2, DNAJB12, DNAJC16, DNAJC27, DNAJC5, DOLPP1, DPH6, DPP10, DPY19L4, DPYSL5, DSC2, DSCAML1, DSTYK, DTNA, DTX3L, DUS2, DVL3, DYNC1I1, DYNLT3,
E2F7, EBI3, ECE2, EDA, EDEM1, EEF1AKMT3, EEIG1, EFCAB14, EFCAB5, EFR3A, EGLN3, EID2B, EIF2B2, EIF4EBP2, EIF4G2, ELAPOR2, ELAVL2, ELK4, ELL, ELL2, ELOVL2, ELOVL6, EMCN, EN2, ENPP1,
ENPP3, ENTPD1, ENTPD4, EPG5, EPHA5, ERBB3, ERC1, ERCC6, EREG, ERICH3, ESR1, ESRRG, ESS2, ETNK1, ETV1, EVI5, EXOC5, EXOC8, EYA1, EZH1, F3, FAM117B, FAM174B, FAM177A1, FAM184A,
FAM219B, FAM47E, FAM47E-STBD1, FAM91A1, FASLG, FBLN1, FBLN2, FBN1, FBXL5, FBXO28, FBXO32, FBXO39, FBXW11, FBXW7, FCHSD1, FCRL2, FERMT1, FGD6, FGFR1, FGL2, FHL2, FIBIN, FKBP4, FMR1, FN3K,
FNDC3B, FNIP1, FOSL1, FOXJ2, FOXK1, FOXK2, FOXL1, FOXL2, FOXO3, FOXQ1, FREM2, FSTL4, FZD1, FZD3, FZD4, FZD6, GABARAPL1, GABARAPL3, GABBR2, GABRA4, GABRG1, GADD45G, GADL1, GALNT15, GALNT7,
GAREM1, GASK1B, GATA2, GATAD2B, GATD1, GBF1, GCA, GCC2, GCNT2, GFAP, GFPT1, GGA3, GHR, GIGYF2, GIMAP6, GIN1, GINS4, GJA1, GLG1, GLIS3, GLRA1, GLRX, GLTP, GLUD1, GLUD2,
GNA12, GNAO1, GNG4, GOLGA1, GOLGA3, GOLGA7, GOLM1, GOPC, GORASP2, GOSR1, GPD1L, GPM6B, GPR55, GPR82, GPR83, GRIK3, GRIN2D, GRK3, GRM5, GRSF1, GSE1, GTPBP10, GUCY1A1, H3-3A, H3-5,
HACD2, HAPLN1, HAUS3, HAUS8, HDAC2, HDAC9, HECTD2, HEPHL1, HIF1A, HIPK2, HIPK3, HLF, HMGA2, HNF1B, HOOK3, HOXA10, HOXB5, HRH4, HS2ST1, HTT, HUS1, HYCC1, IBA57, IFIT2, IFITM10,
IFNAR1, IFT74, IGF2BP2, IGF2BP3, IGSF11, IHH, IKZF1, IL6ST, ILRUN, INHBB, INO80, INPP1, INPP5F, INSR, INTS2, IP6K1, IP6K3, IPO9, IPPK, IQSEC3, IRAK4, IRF1, IRF4, ISCA1, ISL1,
ISLR2, ITGA2, ITGA5, ITPRID2, ITPRIPL2, IYD, JAK1, JAZF1, JCAD, KALRN, KANK4, KANSL1L, KAT6A, KBTBD11, KBTBD2, KCND2, KCNJ10, KCNK1, KCTD12, KCTD18, KCTD2, KDELR1, KDM4C, KDM7A, KDSR,
KHDRBS2, KIAA1191, KIAA1549, KIAA1549L, KIF21A, KIF21B, KIF3A, KIF5C, KIT, KL, KLC4, KLF10, KLF4, KLF5, KLF9, KLHL15, KLHL27, KLHL29, KMT2A, KPNA3, KPNA4, KPRP, KRTAP9-2, KRTAP9-3, KRTAP9-4,
KRTAP9-6, KRTAP9-7, KRTAP9-8, KRTAP9-9, LAMP2, LAMP3, LASP1, LCA5, LCOR, LDLR, LGI2, LHFPL2, LHPP, LHX8, LIMK1, LIN28B, LIX1, LRATD1, LRP2, LRP2BP, LRP6, LRPPRC, LRRC10, LRRC19, LRRC27,
LRRC45, LRRC55, LRRC57, LRRFIP2, LRRN4CL, LTO1, MACC1, MAFB, MAFG, MAGEB16, MAK16, MALT1, MAN2A1, MAN2A2, MAP3K2, MAP3K20, MAP7, MAPK1, MAPK14, MASP1, MAST4, MATCAP2, MBD2, MBP, MCC,
MCFD2, MCOLN2, MDFIC, MDGA1, MDM4, MED26, MEGF9, MEOX2, METTL9, MFHAS1, MFSD8, MGAT3, MGAT4A, MID1, MIDEAS, MIER3, MINDY2, MIPOL1, MKLN1, MKNK1, MLC1, MLEC, MLXIP, MMAA, MMACHC,
MMP2, MN1, MNT, MOAP1, MOB3B, MOCS1, MPV17L, MPZL2, MR1, MRAS, MRFAP1, MRFAP1L1, MRPS14, MRPS2, MSH2, MSL2, MSRB3, MSTO1, MTCH2, MTCL2, MTCL3, MTDH, MTFR1L, MTMR3, MTMR9,
MTURN, MYB, MYCN, MYCT1, MYLK, MYO1B, MYO5A, MYO5B, MYRIP, N4BP1, N4BP2, NAA15, NAA50, NABP1, NAP1L2, NBEA, NCOA3, NCOR1, NCS1, NDFIP1, NEBL, NECAP1, NECTIN1, NEFH, NETO1,
NEUROD6, NEUROG1, NEXMIF, NF2, NFE2L1, NFIA, NFIB, NFKBIZ, NFS1, NFX1, NGFR, NIBAN1, NIPA1, NKX2-3, NKX3-1, NOS1, NOX4, NR2C1, NR4A2, NR4A3, NRAS, NRBP1, NRIP3, NSF, NSG1,
NSMF, NUAK2, NUDT21, NUFIP2, NUS1, NUTM2A, NUTM2B, NUTM2D, NUTM2E, NUTM2F, NUTM2G, NWD1, OBI1, OCRL, ODF2L, ODR4, OGFOD3, OLA1, ONECUT2, OPA3, OPHN1, ORMDL3, OSGIN2, OSTM1, OTUB2,
OTUD3, OTUD7B, OTULIN, P2RY14, PAFAH1B1, PAFAH1B2, PAIP2B, PALS1, PAM, PAPPA, PAQR3, PARD6B, PARP8, PATJ, PAX6, PBX3, PCDH11X, PCDH11Y, PCDH8, PCDH9, PCDHA1, PCDHA10, PCDHA13, PCDHA2, PCDHA3,
PCDHA4, PCDHA5, PCDHA6, PCDHA7, PCDHA8, PCDHA9, PCDHAC1, PCDHAC2, PCDHB11, PCDHB12, PCLO, PCMT1, PCMTD1, PCOLCE2, PDCD6IP, PDE10A, PDE5A, PDGFRA, PDK3, PDLIM4, PDPN, PDS5B, PEDS1, PEDS1-UBE2V1, PELI1,
PEX5L, PFKM, PFN2, PGAP6, PGM2L1, PGPEP1, PGR, PHACTR4, PHETA1, PHF19, PHF20, PHF6, PHKA1, PHLPP1, PHTF2, PID1, PIGM, PIK3R1, PIKFYVE, PIN4, PIP4P1, PIP4P2, PITHD1, PKD2, PKDCC,
PKHD1, PKN2, PLA2G15, PLAG1, PLCXD3, PLD1, PLEK, PLEKHA2, PLEKHA5, PLEKHA8, PLEKHA8P1, PLEKHF2, PLK2, PLPP1, PLPP6, PLS1, PLXNA2, POGLUT1, POLD3, POLQ, POLR1F, POPDC1, POU2F1, POU2F3, PPARA,
PPARGC1B, PPM1A, PPM1H, PPP1CB, PPP1R11, PPP1R2, PPP1R2B, PPP1R2P1, PPP1R3B, PPP2R1B, PPP3CA, PPP3R1, PPP4C, PPP6C, PRDM10, PRDM4, PRKAB2, PRKCA, PRKG1, PRKX, PRKY, PRLR, PROSER2, PRPH2, PRR16,
PRSS12, PRSS16, PRTG, PSAT1, PSG1, PSG3, PSG4, PSG6, PSG7, PSG8, PSG9, PSMC2, PTCD3, PTCH1, PTER, PTGER3, PTGR2, PTH, PTPN22, PTPN3, PTPN4, PTPRO, PTPRR, PTPRT, PUM2,
PURB, PWWP3B, PXDN, QKI, QPCTL, RAB10, RAB11A, RAB11FIP1, RAB1A, RAB22A, RAB23, RAB27B, RAB2A, RAB3B, RAB3IP, RAB6A, RAB6B, RAB6C, RAB6D, RAB9B, RABEP1, RACGAP1, RAD21, RAD23B, RAG1,
RALGAPB, RANBP10, RANBP2, RAP1A, RAPGEFL1, RASL11B, RASSF8, RAVER2, RB1, RBBP9, RBFOX1, RBL1, RBL2, RBM12, RBM19, RBM20, RBM4, RBM47, RBPJ, RBPMS2, RBSN, RC3H1, RCAN2, RCC1, RCCD1,
RCOR3, RDH10, REEP5, REPS2, REST, RET, RETREG2, RETREG3, RFK, RFT1, RGL1, RGS3, RGS4, RHOBTB1, RIC3, RIMBP2, RLF, RLIM, RNASEL, RNF103, RNF125, RNF128, RNF141, RNF144A, RNF2,
RNF24, RNF38, RNF4, RNGTT, ROBO2, RORA, RPA2, RRAGD, RRM2, RSBN1, RSPO1, RUNX1, RUNX1T1, S100A7, S100A7A, S100A7P3, S1PR3, SACM1L, SALL1, SAMD12, SAMD4A, SAMD5, SAMD8, SAMTOR, SAR1A,
SAR1B, SCARA5, SCD, SCN2A, SCN2B, SCN3A, SCN9A, SCOC, SDK2, SEC24A, SEMA5A, SERBP1, SERF1A, SERF1B, SERP1, SERTAD2, SESN1, SETD3, SETD7, SETDB2, SFT2D3, SGCA, SGCD, SGK1, SGK3,
SGMS1, SGPL1, SGPP1, SGTB, SH3BGRL2, SH3BP2, SH3GLB1, SH3RF1, SHANK2, SHC4, SHOC2, SHROOM3, SHROOM4, SHTN1, SIAH1, SIGLEC10, SIGLEC11, SIGLEC16, SIK1, SIKE1, SKA3, SKAP1, SKI, SLA, SLC11A2,
SLC12A2, SLC12A5, SLC13A1, SLC16A1, SLC16A12, SLC17A6, SLC1A2, SLC25A22, SLC25A35, SLC25A42, SLC25A53, SLC2A2, SLC30A7, SLC36A1, SLC38A2, SLC39A13, SLC41A1, SLC46A3, SLC4A10, SLC5A12, SLC5A3, SLC6A17, SLC7A1, SLC7A11, SLC7A2,
SLC7A5, SLC8A1, SLC9A2, SLC9A6, SLFN11, SLFN13, SLITRK1, SLITRK4, SLU7, SLX4, SMAD2, SMAD5, SMAD7, SMARCA5, SMOC2, SMPD1, SMURF1, SNRNP48, SNRPB2, SNTB2, SNX11, SNX13, SNX18, SNX4, SOAT1,
SOCS5, SOCS6, SOD2, SORCS1, SORL1, SOWAHB, SOWAHC, SOX4, SP1, SP100, SP3, SPART, SPIN1, SPN, SPRY3, SPRYD3, SPRYD4, SPSB4, SPTLC2, SPTY2D1, SRPRA, SRR, SRRM4, SRSF12, SS18,
SSR1, SSU72, SSX2IP, ST3GAL5, ST8SIA2, ST8SIA3, STEAP2, STK35, STK38L, STRN3, STX12, STX1A, STXBP1, STXBP3, SUCO, SUDS3, SUMF1, SURF4, SUSD1, SUSD6, SUZ12, SV2B, SVOP, SWAP70, SYNE1,
SYPL1, SYT1, SYT13, SYT4, SZT2, TAF5, TAF5L, TAFA1, TAGAP, TAOK1, TARS3, TASP1, TBC1D15, TBC1D24, TBC1D30, TBC1D8B, TBC1D9, TBL1X, TBL1XR1, TBL1Y, TCAF1, TCEANC2, TEAD1, TECPR2, TEF,
TENM4, TENT4B, TERF2, TET3, TFAP2A, TFAP2D, TFAP4, TFCP2L1, TGFBR1, TGFBR2, TGFBR3, TGIF2, THAP2, TIMM17A, TIMP2, TLCD4, TLE4, TLK1, TM2D2, TMC8, TMCC1, TMEM100, TMEM123, TMEM167A, TMEM170B,
TMEM182, TMEM237, TMEM25, TMEM255A, TMEM260, TMEM267, TMEM43, TMEM64, TMEM87B, TMF1, TMOD2, TMPO, TMPRSS15, TMSB4X, TMUB2, TNC, TNFAIP1, TNFRSF21, TNFSF11, TNNI1, TNPO1, TNRC6A, TOB1, TP53INP1, TPD52,
TPM3, TPPP, TRA2B, TRAPPC10, TRARG1, TRIM33, TRIM35, TRIM59, TRIM6, TRIM67, TRIP11, TRMT10A, TRPV6, TSPAN5, TTC14, TTC39C, TTC9, TUB, TULP4, TVP23B, TVP23C, TVP23C-CDRT4, TWF1, TXNIP, U2SURP,
UBE2B, UBE2K, UBE2W, UBE3C, UBE4A, UBL3, UBN2, UBR1, UCP3, UHMK1, ULK1, UNC119B, UPF3A, USP15, USP22, USP25, USP31, USP45, USP7, UTP14A, UTP14C, VANGL1, VAPB, VAT1, VCL,
VCP, VEGFC, VLDLR, VPS53, VRK2, VSIG10, VSIR, WAPL, WARS1, WASF3, WBP2NL, WDR36, WDR44, WDR5B, WDR7, WDR82, WEE1, WIPI1, WNK3, WNT3A, WWC1, WWC2, XDH, XPNPEP3, XPO7,
XRN1, XYLT1, YAF2, YPEL1, YPEL2, YRDC, YTHDC1, YTHDF3, YWHAB, YWHAH, ZBTB2, ZBTB39, ZBTB4, ZBTB9, ZCCHC2, ZCCHC24, ZDHHC15, ZDHHC16, ZDHHC22, ZFAND1, ZFHX4, ZFP36L1, ZFP37, ZFP91, ZFR2,
ZIC1, ZIC2, ZMAT3, ZMYM2, ZNF107, ZNF146, ZNF148, ZNF208, ZNF236, ZNF280B, ZNF280D, ZNF329, ZNF445, ZNF557, ZNF558, ZNF566, ZNF609, ZNF667, ZNF729, ZNF780A, ZNF780B, ZNF831, ZNF880, ZNF91, ZNF99,
ZNFX1, ZNHIT6, ZWINT, ZXDA, ZXDB

Study: PMC4934789
